Organism: Homo sapiens
Source: PanelApp Australia gene panels (green: diagnostic grade; amber: borderline; red: low evidence)

Genes on the panel (68):
- NBAS (NBAS subunit of NRZ tethering complex): green, (biallelic; Infantile liver failure syndrome 2, MIM#	616483) PMID:26073778
- PTF1A (pancreas associated transcription factor 1a): red, (biallelic; Pancreatic agenesis 2, MIM#	615935) PMID:24212882
- RINT1 (RAD50 interactor 1): green, (biallelic; Infantile liver failure syndrome 3, MIM#	618641) PMID:31204009
- MPV17 (mitochondrial inner membrane protein MPV17): green, (biallelic; Mitochondrial DNA depletion syndrome 6 (hepatocerebral type), MIM#	256810) PMID:18695062
- NPC1 (NPC intracellular cholesterol transporter 1): green, (biallelic; Niemann-Pick disease, MIM#	257220) PMID:25902754
- STN1 (STN1 subunit of CST complex): green, (biallelic; Cerebroretinal microangiopathy with calcification and cysts 2, MIM#617341) PMID:27432940 PMID:32627942
- SKIC3 (SKI3 subunit of superkiller complex): green, (biallelic; Trichohepatoenteric syndrome 1, MIM#	222470) PMID:17318842 PMID:20176027
- ABCB4 (ATP binding cassette subfamily B member 4): green, (biallelic; Progressive familial intrahepatic cholestasis type 3, MONDO:0011214)
- CYP7B1 (cytochrome P450 family 7 subfamily B member 1): green, (biallelic; Bile acid synthesis defect, congenital, 3, MIM#	613812) PMID:9802883 PMID:31337596
- COQ2 (coenzyme Q2, polyprenyltransferase): red, (biallelic; Coenzyme Q10 deficiency, primary, 1, MIM#607426) PMID:17332895
- LARS1 (leucyl-tRNA synthetase 1): green, (biallelic; Infantile liver failure syndrome 1, MIM# 615438) PMID:30349989
- VMA22 (vacuolar ATPase assembly factor VMA22): green, (biallelic; Congenital disorder of glycosylation, type IIo, MIM#	616828) PMID:26833332 PMID:29759592
- AMACR (alpha-methylacyl-CoA racemase): green, (biallelic; Bile acid synthesis defect, congenital, 4, MIM#	214950) PMID:31951345 PMID:24735479
- HADHB (hydroxyacyl-CoA dehydrogenase trifunctional multienzyme complex subunit beta): green, (biallelic; Trifunctional protein deficiency, MIM#	609015)
- FH (fumarate hydratase): green, (biallelic; Fumarase deficiency, MIM#606812)
- ALMS1 (ALMS1 centrosome and basal body associated protein): green, (biallelic; Alstrom syndrome, MIM#	203800) PMID:25296579
- ATP6AP2 (ATPase H+ transporting accessory protein 2): green, (x-linked; Congenital disorder of glycosylation, type IIr, MIM#	301045) PMID:29127204 PMID:29388887
- MARS1 (methionyl-tRNA synthetase 1): green, (biallelic; Interstitial lung and liver disease, MIM#615486) PMID:24103465 PMID:25913036
- ABCD3 (ATP binding cassette subfamily D member 3): amber, (biallelic; Bile acid synthesis defect, congenital, 5 (MIM#616278)) PMID:25168382
- ACADM (acyl-CoA dehydrogenase medium chain): green, (biallelic; Acyl-CoA dehydrogenase, medium chain, deficiency of, MIM#	201450)
- ALDOB (aldolase, fructose-bisphosphate B): green, (biallelic; Fructose intolerance, hereditary, MIM#	229600)
- SCYL1 (SCY1 like pseudokinase 1): green, (biallelic; Spinocerebellar ataxia, autosomal recessive 21, MIM#616719) PMID:26581903 PMID:29419818
- AKR1D1 (aldo-keto reductase family 1 member D1): green, (biallelic; Bile acid synthesis defect, congenital, 2, MIM#	235555) PMID:12970144 PMID:20522910
- ATP8B1 (ATPase phospholipid transporting 8B1): green, (biallelic; Cholestasis, progressive familial intrahepatic 1, MIM#	211600) PMID:15239083
- FOCAD (focadhesin): green, (biallelic; Liver disease, severe congenital, MIM# 619991)
- SLC30A10 (solute carrier family 30 member 10): green, (biallelic; Hypermanganesemia with dystonia 1, MIM# 613280) PMID:22341972 PMID:22341971
- ABCB11 (ATP binding cassette subfamily B member 11): green, (biallelic; Cholestasis, progressive familial intrahepatic 2, MIM#	601847) PMID:9806540
- SLC25A13 (solute carrier family 25 member 13): green, (biallelic; Citrullinemia, type II, neonatal-onset, MIM#	605814) PMID:21424115 PMID:11343052
- IL18BP (interleukin 18 binding protein): amber, (biallelic; {Hepatitis, fulminant viral, susceptibility to}	618549) PMID:31213488 PMID:41334112
- NR1H4 (nuclear receptor subfamily 1 group H member 4): green, (biallelic; Cholestasis, progressive familial intrahepatic, 5, MIM#	617049) PMID:26888176 PMID:32443034
- TULP3 (TUB like protein 3): green, (biallelic; Hepatorenocardiac degenerative fibrosis, MIM# 619902)
- SKIC2 (SKI2 subunit of superkiller complex): green, (biallelic; Trichohepatoenteric syndrome 2, MIM# 614602; Respiratory infections) PMID:22444670 PMID:33114497
- SERAC1 (serine active site containing 1): green, (biallelic; 3-methylglutaconic aciduria with deafness, encephalopathy, and Leigh-like syndrome, MIM#	614739) PMID:29205472
- TFAM (transcription factor A, mitochondrial): amber, (biallelic; Mitochondrial DNA depletion syndrome 15 (hepatocerebral type) MIM#617156) PMID:27448789 PMID:29021295
- ASL (argininosuccinate lyase): green, (biallelic; Argininosuccinic aciduria	207900) PMID:2263616 PMID:12408190
- IARS1 (isoleucyl-tRNA synthetase 1): green, (biallelic; Growth retardation, impaired intellectual development, hypotonia, and hepatopathy, MIM#	617093) PMID:27426735 PMID:27891590
- FAH (fumarylacetoacetate hydrolase): green, (biallelic; Tyrosinemia, type I, MIM#276700) PMID:15759101
- CYC1 (cytochrome c1): red, (biallelic; Mitochondrial complex III deficiency, nuclear type 6, MIM#	615453) PMID:23910460
- ATP7B (ATPase copper transporting beta): green, (biallelic; Wilson disease, MIM#277900)
- POLG (DNA polymerase gamma, catalytic subunit): green, (biallelic; Mitochondrial DNA depletion syndrome 4A (Alpers type), MIM#	203700) PMID:20220442
- LIPA (lipase A, lysosomal acid type): green, (biallelic; Cholesteryl ester storage disease, MIM# 278000; Wolman disease, MIM# 278000) PMID:8617513 PMID:21963785
- HSD3B7 (hydroxy-delta-5-steroid dehydrogenase, 3 beta- and steroid delta-isomerase 7): green, (biallelic; Bile acid synthesis defect, congenital, 1, MIM#	607765) PMID:12679481 PMID:11067870
- OTC (ornithine transcarbamylase): green, (x-linked; Ornithine transcarbamylase deficiency, MIM#	311250) PMID:28887792 PMID:25902754
- HADHA (hydroxyacyl-CoA dehydrogenase trifunctional multienzyme complex subunit alpha): green, (biallelic; Mitochondrial trifunctional protein deficiency, MIM#	609015)
- GFM1 (G elongation factor mitochondrial 1): green, (biallelic; Combined oxidative phosphorylation deficiency 1, MIM#	609060) PMID:31680380 PMID:23430926
- JAG1 (jagged canonical Notch ligand 1): green, (monoallelic; Alagille syndrome, MIM#  118450)
- SLC37A4 (solute carrier family 37 member 4): green, (monoallelic; Congenital disorder of glycosylation) PMID:33964207
- SH2D1A (SH2 domain containing 1A): green, (x-linked; Lymphoproliferative syndrome, X-linked, 1, MIM#	308240) PMID:6306053 PMID:9771704
- MRM2 (mitochondrial rRNA methyltransferase 2): amber, (biallelic; Mitochondrial DNA depletion syndrome 17, MIM#	618567) PMID:28973171
- MPI (mannose phosphate isomerase): green, (biallelic; Congenital disorder of glycosylation, type Ib, MIM# 602579) PMID:25902754
- TRMU (tRNA mitochondrial 2-thiouridylase): green, (biallelic; Liver failure, transient infantile, MIM#	613070) PMID:19732863
- PYGL (glycogen phosphorylase L): green, (biallelic; Glycogen storage disease VI, MIM# 232700) PMID:32892177
- GALT (galactose-1-phosphate uridylyltransferase): green, (biallelic; Galactosaemia, MIM#230400)
- POLG2 (DNA polymerase gamma 2, accessory subunit): amber, (both monoallelic and biallelic; Mitochondrial DNA depletion syndrome 16 (hepatic type), MIM#	618528; Progressive external ophthalmoplegia with mitochondrial DNA deletions, autosomal dominant, ) PMID:27592148 PMID:30157269
- MTM1 (myotubularin 1): amber, (x-linked; Myopathy, centronuclear, X-linked, MIM# 310400)
- NOTCH2 (notch receptor 2): green, (monoallelic; Alagille syndrome 2, MIM#	610205)
- BCS1L (BCS1 ubiquinol-cytochrome c reductase complex chaperone): green, (biallelic; GRACILE syndrome, MIM# 603358; Mitochondrial complex III deficiency, nuclear type 1 , MIM#112400) PMID:12910490 PMID:12215968
- ERCC1 (ERCC excision repair 1, endonuclease non-catalytic subunit): green, (biallelic; Hepatorenal syndrome, MONDO:0001382, ERCC1-related) PMID:40684071
- TALDO1 (transaldolase 1): green, (biallelic; Transaldolase deficiency, MIM#606003) PMID:29923087 PMID:23315216
- TKFC (triokinase and FMN cyclase): amber, (biallelic; Triokinase and FMN cyclase deficiency syndrome, MIM#618805; Developmental delay) PMID:32004446
- PHKG2 (phosphorylase kinase catalytic subunit gamma 2): green, (biallelic; Glycogen storage disease IXc, MIM# 613027) PMID:8896567 PMID:9384616
- DGUOK (deoxyguanosine kinase): green, (biallelic; Mitochondrial DNA depletion syndrome 3 (hepatocerebral type), MIM# 251880; Portal hypertension, noncirrhotic, 1, MIM# 617068)
- ATP6AP1 (ATPase H+ transporting accessory protein 1): green, (x-linked; Immunodeficiency 47, MIM#	300972) PMID:27231034 PMID:32216104
- MED12 (mediator complex subunit 12): green, (other; Hardikar syndrome, MIM# 301068)
- GBE1 (1,4-alpha-glucan branching enzyme 1): green, (biallelic; Glycogen storage disease IV, MIM#	232500)
- CPT2 (carnitine palmitoyltransferase 2): green, (biallelic; CPT II deficiency, infantile, MIM#	600649) PMID:8651281 PMID:1528846
- YKT6 (YKT6 vesicular SNARE protein): amber, (biallelic; Syndromic disease, MONDO:0002254, YKT6-related) PMID:38522068
- TJP2 (tight junction protein 2): green, (biallelic; Cholestasis, progressive familial intrahepatic 4, MIM#	615878) PMID:24614073 PMID:25921221

Panel: Liver Failure_Paediatric
This panel includes primary liver disorders as well as metabolic and other multi-system disorders that have been reported to cause liver failure in children. Please also consider using the Cholestasis panel if clinically indicated.
Parent terms: is a Gastroenterological disorders
